Pathway: Nuclear receptors in lipid metabolism and toxicity
Species: Rattus norvegicus
Database: Wikipathways, Enrichment Map gene sets
Identifier: WP139

Genes (28):
- Rara (retinoic acid receptor, alpha)
- Pparg (peroxisome proliferator-activated receptor gamma)
- Cyp26a1 (cytochrome P450, family 26, subfamily a, polypeptide 1)
- Abcb1a (ATP binding cassette subfamily B member 1A)
- Vdr (vitamin D receptor)
- Cyp4b1 (cytochrome P450, family 4, subfamily b, polypeptide 1)
- Abcb11 (ATP binding cassette subfamily B member 11)
- Abcc3 (ATP binding cassette subfamily C member 3)
- Abcd2 (ATP binding cassette subfamily D member 2)
- Cyp7a1 (cytochrome P450 family 7 subfamily A member 1)
- Abcb4 (ATP binding cassette subfamily B member 4)
- Cyp27b1 (cytochrome P450, family 27, subfamily b, polypeptide 1)
- Abcc2 (ATP binding cassette subfamily C member 2)
- Abcd3 (ATP binding cassette subfamily D member 3)
- Abca1 (ATP binding cassette subfamily A member 1)
- Nr1i3 (nuclear receptor subfamily 1, group I, member 3)
- Ppard (peroxisome proliferator-activated receptor delta)
- Cyp8b1 (cytochrome P450 family 8 subfamily B member 1)
- Ppara (peroxisome proliferator activated receptor alpha)
- Cyp2e1 (cytochrome P450, family 2, subfamily e, polypeptide 1)
- Cyp24a1 (cytochrome P450, family 24, subfamily a, polypeptide 1)
- Cyp2c11 (cytochrome P450, subfamily 2, polypeptide 11)
- Cyp2b2 (cytochrome P450, family 2, subfamily b, polypeptide 2)
- Nr1h3 (nuclear receptor subfamily 1, group H, member 3)
- Nr1i2 (nuclear receptor subfamily 1, group I, member 2)
- Abcg1 (ATP binding cassette subfamily G member 1)
- Rarb (retinoic acid receptor, beta)
- Abcg5 (ATP binding cassette subfamily G member 5)
